Organism: Homo sapiens
Source: Orphanet rare diseases and associated genes

Associated genes (1):
- PAH (phenylalanine hydroxylase): disease-causing germline mutation(s), PMID:12409276

Disease: Tetrahydrobiopterin-responsive phenylketonuria
A form of phenylketonuria (PKU), an inborn error of amino acid metabolism, characterized by mild to moderate symptoms of PKU including impaired cognitive function, seizures, and behavioral and developmental disorders, and a marked reduction of elevated phenylalanine concentrations after oral loading with tetrahydrobiopterin (BH4), an essential cofactor of phenylalanine hydroxylase.
Identifier: ORPHA:293284
Parent terms: is a Phenylketonuria
